Gene list: positive regulation of cell growth (GO:0030307)
Species: Saccharomyces cerevisiae
Database: YeastEnrichr library GO Biological Process 2018
Set type: genes annotated to a Gene Ontology biological process

Genes (9):
PHD1, CDC42, TEC1, SIP1, SIP2, SNF1, GAL83, KOG1, RAS2
